# PTK6 (protein tyrosine kinase 6)

Organism: Homo sapiens
Source: KEA3, STRING library
Content: functional partners from STRING

Associated proteins (938):
PPP3CC, INHBB, ARL5C, MXRA5, KRT10, UBE2E1, ARL9, FKBP15, AGRN, ARHGEF35, PTPRN2, GYS2, ETV6, STK38, CAMK2D, PIGA, PPP2R5E, PPM1D, SH3KBP1, CHKB, PLCB2, RELB, RAD51B, OPRL1, CAP1,
NHERF4, AZI2, PTPRC, PLCB4, PTPRM, HSPG2, MAPK11, DNAJC6, IKBKE, BMP8A, NHERF2, ARHGAP26, PTPN18, KIF16B, DOK2, LCE3E, PIM2, CERS1, ERBB2, VAV3, CHRNB1, LRRTM2, VPREB1, MDM2, BRD1,
SACK1E, HUNK, PKM, ZNF341, PPEF2, CDC73, GLI1, TGM3, PPP1CC, DDX17, SLC67A1, PPP1CA, RASGRP3, TP53, FRS3, KIF3B, RAP1A, FKBP10, PTPN5, MAPK13, NAA10, UBE2R2, RGS1, HACE1, RGS12,
PXN, INPP5D, SMO, STMN3, MST1R, ARL4A, ADCK1, DAAM2, SGK2, OTP, PPDPF, PDZD2, ZFYVE19, ADAM15, HNRNPL, RAB25, ABI3, BMP10, PPP4C, PAK3, FOLR1, SH2D1B, PPP2CA, NME8, PRKDC,
ATXN2, SMARCB1, PTPRH, CBLC, AMH, KAZN, STK40, ARL3, UBE2E3, CTNNB1, RASL10B, RHOJ, SFPQ, XKR6, TRIB2, REM1, RAB4A, SAMSN1, BLNK, BRD9, REL, RAB12, SOCS4, YWHAB, PRSS53,
GRIP1, FOXO3, GDF11, ZNF512, GNRH1, AKT2, FMN2, PIK3CG, RND3, FOLR3, GRIP2, EFNA4, UGP2, FOXO1, RIT2, DOK4, MAP3K15, RND1, NTF3, DERL1, GEM, PRKACA, UBE2S, RAB39A, ATAD2B,
INHBE, EGFR, KLB, YTHDC1, SNX33, RHOBTB1, GRAPL, PPP3CA, FRAT1, LRGUK, RAB7B, RAB11A, TNS1, PELP1, LLGL2, CDK18, KRAS, UBE2W, B3GNT3, YWHAE, RRAS, IRS2, BCAS4, UBE2C, PTEN,
TSSK3, NCK1, ARF3, PTPN22, ITSN1, PPP2R5B, KPNA2, NAP1L1, DUSP4, UBB, EFNA1, UBE2G1, RGS21, GRID2IP, GDF7, MPDZ, TRIB3, TCF7L2, ITPKA, SMARCA1, ETNK1, PTPN1, ANKHD1, RGS2, PTPRT,
RPS27A, TRIM23, ARL5B, PAK2, UBE2D2, MAPKAPK2, A1BG-AS1, ERAS, GRAP2, PLCL1, GCKR, CTTN, SNAI1, PPM1B, SGK1, AKAP3, ELMO1, PPP2R5A, DIRAS1, RRAD, TNS4, EREG, MAPKAPK3, LCP2, COL20A1,
EPAS1, MYC, DLG3, RHOB, PTPRB, FGFR1, EIF4G1, DERA, STX1B, EPM2A, TSSK1B, RHOC, PIM1, KIF3A, OLFML1, PPM1F, BRD4, MPHOSPH8, NCK2, MRPL16, MAP2K1, PTK2, DVL1, BPTF, ZFYVE1,
EFNA2, CARD14, PRKAA1, VPS35, NAA11, PLCD4, FAM174C, CSF1R, ARHGAP35, LONRF2, DIRAS3, BRCA1, PTPRJ, MAPK3, PPP6C, SYNJ2, MAP2K7, SHANK2, DSTN, GAS7, ENO1, PARD3B, GRB2, GAK, PTPRK,
CAMK1G, SASH1, APC, SH3YL1, PDZD11, DOK1, CHD7, FAM124B, CHD4, RERGL, RGS10, UBE2O, KDM6B, INPP5K, RAC1, GAB1, STAP2, BAZ1B, RAB4B, PTPN2, HSPB7, CD81, GDF9, WDR6, DERL3,
PLCZ1, FKBP2, SOCS3, IRS1, RHOT2, MAP3K6, CFL2, RICTOR, IGF2, BDNF, PIDD1, CLIC6, PPM1E, SETDB1, SH3PXD2A, ITPKC, KIAA1614, RASL11B, CTR9, PTPN3, MAGI2, CBLB, SMARCA5, YWHAG, CCNE2,
UBE2D3, NODAL, HELZ2, RHEBL1, PPM1G, H3-7, PTPRO, ARID2, CTNND1, TBK1, NUMBL, RGS8, NUMB, NHERF1, NEK2, INPP5E, EP300, ARL13B, ATXN2L, RAB42, SFN, RGS13, ALG1, ALB, MSTN,
PIM3, KDM6A, ENO3, SS18, RALB, MTOR, PTPRZ1, MAPK15, CDK6, PTPN7, SH2B3, DVL3, MAPK4, RAP2C, CDC34, PTPRS, BMP5, RPL10, CLIP4, UBE2D4, SRSF1, SMARCE1, HSPBP1, DVL2, RASGRF1,
FKBP3, NTF4, CTCF, REM2, GRB7, FKBP14, RHOG, TAMALIN, ELMO2, RGS18, PTPN11, PIK3CA, ITPKB, IGHV3-43D, CDK3, TRAP1, XRCC3, INHBA, PDK2, SYNJ2BP, RASD2, CDKN1A, RAD51D, CRKL, MAP3K2,
DPF2, PTPRA, UBE2J1, RAB7A, CHD8, KIF11, PDP1, RHOA, SMARCD2, PHLPP2, RASL11A, RHOD, ENO4, CASKIN2, TAF7L, AKT1, MAP2K2, TBKBP1, CLIC1, CAV1, CDH1, RALA, RGS17, RAC3, RASGRP1,
BMP6, PTPN20, IGHV3-11, STAT1, PLCE1, MELK, DUSP6, ANKRD55, SH3BP2, GUK1, APC2, RHOF, BCL7C, SGK3, VAV2, DNAJC27, ARL17B, C8A, DERL2, UBC, SKP1, IGLL5, UBE2B, PASK, DHRS4L2,
RSU1, PDK4, MAPK14, PRPF6, DIRAS2, BCAR1, STAT5A, GDF15, STAT4, ATP7A, DOK6, CSNK2B, PPP5C, FKBP1B, RABGEF1, BMP7, PDZK1, PDK1, RAB11B, UBE2L6, DLG2, RAB2B, YWHAQ, STAT6, AKT3,
HSP90B1, RAP1B, FRMPD2, OCRL, ARL17A, GRAP, FRAT2, FKBP5, ARAP1, MISP, BMP8B, INPPL1, RRAS2, DOK5, PTPN12, EPS8, IL16, CRK, SOCS6, WDR64, RASD1, STAP1, PDP2, KHDRBS3, USH1C,
NR3C1, KIT, SMARCD3, DUSP1, ITSN2, FLG, CPLANE2, RHOBTB2, UBE2A, SHC3, EFNA3, VEGFA, ARF6, TSPOAP1, CBFA2T2, RTEL1, ARF5, AFAP1, LRRK2, PAK4, TSSK4, HSP90AA1, ILKAP, ABI1, TNFSF9,
EGF, SH2D1A, WWOX, ALG1L2, MPP3, BCAS1, PPM1N, NEK6, MAP3K1, RGS20, TSSK6, MAP2K5, ETNK2, CHD1, CD44, CDK1, PTPN9, ZNF217, ARL6, DLG4, CBR3, CHD6, RAP2A, JUN, SLC11A1,
PTPRN, ARL5A, BRK1, ESR1, FKBP7, PTPN14, INPP5J, ARL4C, PAG1, RGS19, HBEGF, BCL2L1, SOCS2, WASL, GDF10, GYS1, KIFAP3, PGR, CLK1, ARL4D, STAT5B, BTC, PDK3, VAV1, PTK2B,
HGS, PPP1R14D, FKBP9, PLCL2, PBRM1, ERBB3, PLCD3, RAB39B, SCRIB, HNRNPK, PTPRF, PRKACB, RGS5, MAPK12, PLCB3, EYS, FCHO1, LEFTY2, EEF1A2, NRG1, PPM1A, HGF, TSSK2, PLEK, SLA,
GDF3, SLC2A4, FKBP6, RAD51C, KHDRBS1, ZNF622, RIMS3, FKBP8, CLIC3, SLC45A1, RPL10L, KIF12, ASB4, IGF1, MALT1, PLCG2, PP2D1, USP32, EFNB2, IRS4, SASH3, PCDHGA5, GDF1, TP53RK, GPN2,
CASP3, HCAR3, SYNJ1, CLIC2, HSP90AB1, TEN1-CDK3, PPM1L, PARD6B, MAPK7, NRG3, CD4, PARD6A, MAPK6, UBE2D1, ARL8B, PLCH2, SH3PXD2B, PTPRG, SMARCC1, PATJ, IL6, PTPN21, RHOV, UAP1L1, AXIN1,
ANKRD54, GUCA2A, CISH, UAP1, PPP2R5C, CPN2, CYTIP, CHD3, INPP5B, RASA1, CASK, FKBP11, ARL8A, RPL26L1, NGF, CCND1, ARL11, PTPRU, CAP2, CDC42, PARD6G, ARL15, EFNB1, PAPLN, RAD51,
TNS3, PAK1, ANKRD44, PTPRD, GPNMB, SHC2, STK32A, RAC2, PLCH1, BANF1, PNCK, PDZD7, FHDC1, AURKB, RHOH, RGS3, ANKRD17, BMP4, RESP18, ARL14, SIN3A, FN1, BCL2L11, EFNA5, RABL2A,
BICRA, GAPDH, RGS14, PPTC7, NRAS, RHOQ, TM4SF4, PLCB1, SAMD5, INHBC, PTPRE, RAB2A, TAB1, NCOR1, ZNF618, LRIT3, DUSP7, UBE2Z, EPS8L1, INHA, DSPP, PLCG1, RIT1, DISP1, ARF1,
MAPK8, PRKAA2, ATP7B, ACTL6A, CLIC4, FOXM1, NPM1, PTPN4, LDLRAP1, UBE2E2, ERBB4, SEC61B, GCM2, PPP1CB, RPL26, CCNE1, PARD3, PTPN23, RERG, LGR4, RGS11, ALG11, CTBP2, C8B, BMP15,
STK17B, ARID1B, RHOU, ARL10, ALG1L1P, DOK3, STK11, RHEB, TCHHL1, WHRN, ARID1A, RASGRF2, CDKN1C, PLCD1, UBA52, SMARCA4, MAPK1, TRAF7, LNX1, BAZ1A, ERLEC1, ARL1, PPP2CB, PTPRR, KHDRBS2,
RAB14, DOCK1, BMP2, DAAM1, RPS6KB1, YBX1, DPF3, ALG2, AR, CHD9, TGFB1, WAS, SIL1, RHOBTB3, INS-IGF2, TRAF1, UBE2T, GOPC, GMEB2, STAT2, NRG2, NCOA3, TGFB3, TWF1, TNS2,
MIB2, SHB, ODC1, RND2, IGHV4-38-2, HNF4A, DUSP12, UCKL1, FKBP4, XPO1, MAP3K5, IGDCC3, BMP3, SHC4, ARF4, UBE2L3, SLC30A3, SLC11A2, EFNB3, CDK4, TGFB2, LRIT1, RHBDL3, RAP2B, CDKN2A,
GDF2, PIP5KL1, CLIC5, CDK2, GDF6, RGS16, MAGI1, CDKN1B, SYT8, PRKACG, ARMCX2, NRG4, DOK7, APOA1, NIM1K, HRAS, TMEM184A, CDK17, PPEF1, FKBP1A, ARL16, ZNF512B, BUB1B-PAK6, RABL2B, DMC1,
INS, HNRNPA2B1, FMN1, MYSM1, ASPH, STAT3, PPP5D1P, TAF7, FNDC4, UBE2U, MAGI3, GATA3, PKLR, PTPN6, SYNGAP1, RGS7, ENO2, DLG5, SMARCA2, OS9, FKBP1C, UBE2I, DUS3L, MRAS, HIF1A,
DICER1, CCND3, UBE2N, CBL, RGS6, MIB1, MAPK9, SMARCD1, RHOT1, SHANK1, TRAF2, PTPN13, CHKA, RPS6KB2, CAMK1, PAK5, SHC1, CAMK2A, PPP2R5D, SPTY2D1, RASL12, MAP3K11, YWHAH, IGHV3-15, MET,
STAM, LNX2, EGFLAM, GRAMD1B, LEFTY1, AURKA, ANKMY2, SMARCC2, PDPK1, FMNL1, CRCT1, PPM1K, AXIN2, UBE2K, BCL7A, RGS4, BIRC6, DLG1, TNK2, CFL1, ABI2, INF2, RASL10A, AURKC, PI4KB,
PPP3CB, GRB10, VSIG2, FRS2, SRMS, YWHAZ, PRKAB2, BRD7, RGS9, PTPRQ, CCND2, GDF5, TRIB1
